Relations of Homo sapiens SUCLG1 in MSigDB transcription factor motif sets, through Pathway Commons

SUCLG1 has its expression controlled by LEF1.